Organism: Mus musculus
Source: CellMarker 2.0
Tissue: Undefined
Condition: normal

Marker genes (1):
- Neurl3 (neuralized E3 ubiquitin protein ligase 3): experiment (PMID 34517413)

Cell type: HE/pre-HSC, Undefined
Papers: Murine AGM single-cell profiling identifies a continuum of hemogenic endotheliumdifferentiation marked by ACE. Blood 2021 (PMID 34517413)
